Organism: Homo sapiens
Source: ChEA3 tissue library, hematopoietic
Content: genes co-expressed with the factor in samples of this tissue

Co-expressed genes (300):
GS1-124K5.8 RP11-815I9.5 RP11-293K19.1 CTD-2555K7.3 KIAA0319L ENPP7P2 RP11-20I6.1 RP1-186E20.1 OR2A4 RP13-492C18.1 AC026369.1 AL133247.3 SLC2A10 DNAH1 FAM53A RP11-445P17.6 RP11-230C9.1 CAV3 RPS2P39 RP11-468N14.09 ZNF317P1 GSTK1 JMJD8 CDK15 SAPCD1
BTN2A1 THAP12P8 AC018892.9 CCDC171 OBSL1 RPL18P11 MTRES1 COL4A3 RP11-293D9.2 CTB-31N19.2 PAPSS1 ARL4AP2 ZC3H12C RARRES2P11 XPO6 RP5-892G5.2 KCNV2 TRIP10 RP11-1046B16.1 ZBTB10 RP11-313J2.1 AC139085.2 MPHOSPH9 AC018512.1 RPS3P6
RP11-350D17.3 ZNF808 SACK1F RP11-533F5.2 GAPDHP32 EPGN RPL12P20 RP11-758I14.3 CEP44 CNTN1 CTBP2P6 RBCK1 RASGEF1B RP11-801G16.2 AC096921.2 CNTNAP1 EEF1DP3 BIRC8 RP11-1180F24.3 MBOAT4 SYNRG RP11-671E7.1 PDE1B ZMYND10 RP11-62H7.2
DND1 XXBAC-BPG111L9.8 ASB10 DSG4 WRAP73 TP53BP2 CCKBR RPL29P23 ST8SIA5 CH507-236L23.2 CH507-338C24.2 ARL4AP1 SLC5A6 RP11-14K2.1 C1GALT1P1 RP11-216N21.1 RP11-1378G18.1 CASP10 LINC00265-2P GLYCTK ZNF609 AGBL1 ADGRG6 RP11-356C4.6 MZF1
SNHG28 KAT2A SLC25A6P2 AC024937.2 RP11-325E14.2 TPT1P1 AVPR1B RP11-333A23.1 PJVK RP4-669P10.19 RPL21P42 RUBCN TLE1P1 CCDC14 ARGFXP1 ERAL1 TIMM9P1 CTBP2P4 SNRPCP11 EGFL6 NR1H3 CTD-2158P22.4 ABTB3 RP11-530N7.2 RBM4B
ANKRD62P1 TIMCCP1 ARID1A USP24 PRAMEF33 ZNF234 RPL5 GATA2 CYP2U1 MAP4K3 RP11-643G16.3 KLHDC7B CDC14B GPR171 RPS15AP11 DDX11L16 SLC9B1 AL356806.3 PDXDC2P RP11-266I3.9 WDR27 RP11-1396O13.1 EEF1B2P3 STON2 FBXL6
AKAP1 RP4-620F22.3 SLC25A1P3 PDPR EXOC4 HDC CLUHP3 CEPT1 RP3-340H11.2 TARBP1 RP11-705C15.2 EXT2 ASIC5 LAG3 RP1-76C18.1 TPTEP1 DDX3P1 RP11-751K21.1 TRMT10B TAFA2 XXBAC-B444P24.10 ZPBP2 RP11-136C24.1 PFKP ZNF761
HIGD1B RPL17P50 PBOV1 DSE RPL13AP25 SYNJ2 TMEM132D RP11-1023L17.1 MSRB3 RP11-497K15.1 SETDB2 TRIM45 HAUS1P1 RP11-203L2.3 TNK1 KDM4C OR51B3P RP11-133N21.7 MRPS18C ABCC1 C22orf23 HYI RPL10P14 VTI1B ETV5
ZNF701 TRIM80P CDC42BPA EEF1B2P8 CYP39A1 ZNRF1 MACROD2 AC073987.2 RTN4IP1 DIS3 BUB1P1 RP11-672A2.7 TRIM24 METTL21EP NDUFV2 METTL25B RP1-319M7.2 RP11-536C10.11 LCN9 CTD-2538G9.3 KB-1433G4.1 ZNF479 RNF19BPX MAPK1 USP53
ARL17B ACOT9 CASS4 NDRG4 RPL18AP16 TIGD2 SHPRH RP11-320A16.1 NLRP8 CXCL17 TTLL5 MRPL21 AC112220.2 UIMC1 RPS12P15 SAA2 TMPRSS11A RP11-647O20.1 DAP3P1 ANKRD36 ZZZ3 RP11-793H13.10 RPS3 XPNPEP1 CTD-2568A17.1
ITIH6 ZPLD1 IDS H2AZ2 YEATS2 IGLVI-38 AC108059.1 IGHVIII-47-1 CMBL VPS13C SCAPER HSPA8P19 ZNF585B DEFB115 SMYD3 SRSF6 IGLVV-66 KNOP1P5 SMURF2P1 RP11-507E23.1 RPS15AP38 TARS3 MTBP MTX1LP NBPF22P
RP11-641C17.3 CTD-2611O12.6 ASIC2 CENPC HSPE1P6 RPL3 MICAL2 AC092066.6 OR2D3 DRG2 CHEK2P4 RP11-57G10.1 NPR3 RP11-1324A7.2 AC009237.8 C12orf76 CYSRT1 ERLIN1 PTPRM KAT14 AC090955.5 RP11-359B20.5 HSD17B7P1 RP13-483F6.2 NUP210P2

Transcription factor: PLAGL1 (PLAG1 like zinc finger 1)
